motor neuron
Caenorhabditis elegans, WormBase anatomy annotations

neuron making synapse on an effector (muscle, gland).

Identifier: WBbt:0005409
Parent terms: is a neuron
Child terms with annotated genes: MI neuron (320); pharyngeal motor neuron (1015); AVL (639); RID (643); PVZ (2); PDB (373); PDA (420); DVB (342); DD neuron (796); DB neuron (1016); DA neuron (2355); VD neuron (810); VC neuron (1099); CP neuron (214); AS neuron (785); VB neuron (1085); VA neuron (2382); HSN (438); CA neuron (5); SPC (13); SPD (8); PVN (118); head motor neuron (2920)
Further genes annotated only to more specific terms: 6114

Genes expressed here (76):
- agr-1 (Agrin): WBPaper00030960
- akt-1 (Serine/threonine-protein kinase akt-1): partial, WBPaper00003173
- akt-2 (Serine/threonine-protein kinase akt-2): partial, WBPaper00003173
- apb-3 (AP-3 complex subunit beta): WBPaper00055033
- bicd-1 (Protein bicaudal D homolog): WBPaper00044287
- cam-1 (Tyrosine-protein kinase receptor cam-1): partial, WBPaper00003851 | uncertain, WBPaper00003851
- ccdc-149 (Coiled-coil domain-containing protein 149): WBPaper00050511
- ceh-13 (Homeobox protein ceh-13): uncertain, WBPaper00062521
- cgh-1 (ATP-dependent RNA helicase cgh-1): WBPaper00059203
- ckr-1 (G-protein coupled receptors family 1 profile domain-containing protein): WBPaper00062494
- cpx-1 (Putative complexin-1): WBPaper00037987
- dcap-1 (mRNA-decapping enzyme 1): WBPaper00059203
- del-1 (Amiloride-sensitive sodium channel subunit alpha;Degenerin del-1): WBPaper00058871
- dpy-18 (Prolyl 4-hydroxylase subunit alpha-1): WBPaper00046085
- dyn-1 (Dynamin): partial, WBPaper00002892
- eel-1 (HECT-type E3 ubiquitin transferase): WBPaper00051148
- egl-36 (Potassium voltage-gated channel protein egl-36): WBPaper00002849
- exos-7 (Ribosomal RNA-processing protein 42): partial, WBPaper00004644
- F21D12.3 (Amino acid transporter transmembrane domain-containing protein): WBPaper00050558
- F22B7.3 (uncharacterized protein): uncertain, WBPaper00035424
- fntb-1 (Protein farnesyltransferase subunit beta): WBPaper00049708
- gar-3 (Muscarinic acetylcholine receptor gar-3): WBPaper00044110
- gei-17 (E3 SUMO-protein ligase gei-17): WBPaper00055033
- glb-33 (G-protein coupled receptors family 1 profile domain-containing protein): WBPaper00046434
- golg-2 (Golgin subfamily A conserved domain-containing protein): WBPaper00044287
- gon-1 (A disintegrin and metalloproteinase with thrombospondin motifs gon-1;Peptidase M12B domain-containing protein): WBPaper00048391
- grld-1 (RRM domain-containing protein): partial, WBPaper00037743
- hda-4 (Histone deacetylase 4): WBPaper00005287
- hlh-3 (Helix-loop-helix protein 3): WBPaper00031977
- hpk-1 (Homeodomain-interacting protein kinase 1): WBPaper00053206
- hrpu-2 (RRM domain-containing protein): WBPaper00053447
- hyl-1 (Ceramide synthase hyl-1;TLC domain-containing protein): WBPaper00041824
- ida-1 (Receptor-type tyrosine-protein phosphatase-like ida-1): partial, WBPaper00004433
- inx-3 (Innexin-3): partial, WBPaper00005835
- itsn-1 (Intersectin-1;SH3 domain-containing protein): WBPaper00031546
- kgb-1 (GLH-binding kinase 1): WBPaper00055168; WBPaper00055423
- kin-20 (Casein kinase I isoform delta): WBPaper00059048
- lgc-35 (Gamma-aminobutyric acid receptor subunit beta): WBPaper00046442
- lnp-1 (Endoplasmic reticulum junction formation protein lunapark;Endoplasmic reticulum junction formation protein lunapark-1): partial, WBPaper00031526
- mab-5 (Homeobox protein mab-5): partial, WBPaper00001798
- madd-4 (Protein madd-4): WBPaper00040335
- mau-2 (Maternal uncoordinated protein 2): WBPaper00024594
- mbl-1 (Muscleblind-like protein): WBPaper00040749
- mir-57 (ncRNA): partial, WBPaper00053778
- molo-1 (MOLO1 domain-containing protein): partial, WBPaper00041475
- nhr-22 (Nuclear hormone receptor family member nhr-22): WBPaper00003754
- nhr-62 (NR LBD domain-containing protein;Nuclear hormone receptor family member nhr-62): WBPaper00044037
- nipi-3 (Protein nipi-3): partial, WBPaper00031666
- nmgp-1 (Neuronal Membrane GlycoProtein): WBPaper00062210
- npr-1 (Neuropeptide receptor npr-1): WBPaper00033058
- nra-2 (Nicalin): WBPaper00034730
- nra-4 (Nicotinic receptor-associated protein 4): WBPaper00034730
- otub-1 (Ubiquitin thioesterase otubain-like): WBPaper00038444
- phaf-1 (PHAF1 protein T01G9.2): WBPaper00066888
- ppm-2 (putative protein phosphatase 2C T23F11.1): WBPaper00045251
- rab-19 (Ras-related protein Rab-43): uncertain, WBPaper00044287
- rap-2 (small monomeric GTPase): WBPaper00054962
- rib-1 (Exostosin-1 homolog): WBPaper00050624
- sdn-1 (Syndecan;putative syndecan): WBPaper00051317
- shl-1 (BTB domain-containing protein): partial, WBPaper00028359
- slo-2 (RCK N-terminal domain-containing protein): partial, WBPaper00004344
- srd-4 (G protein-coupled receptor): partial, WBPaper00053510
- srv-8 (Serpentine Receptor, class V): uncertain, WBPaper00053510
- trp-1 (Transient receptor ion channel domain-containing protein;Transient-receptor-potential-like protein): WBPaper00002930
- twk-2 (Potassium channel domain-containing protein): partial, WBPaper00064001
- twk-30 (Fibronectin type-III domain-containing protein): partial, WBPaper00004644
- twk-40 (Potassium channel domain-containing protein): WBPaper00064001; WBPaper00066958 | partial, WBPaper00064001
- uev-1 (Ubiquitin-conjugating enzyme E2 ): WBPaper00037956
- unc-108 (Ras-related protein Rab-2): WBPaper00035256
- unc-3 (Transcription factor unc-3): WBPaper00032217
- unc-5 (Netrin receptor unc-5): WBPaper00005582
- unc-53 (Adapter protein unc-53;Calponin-homology (CH) domain-containing protein): WBPaper00005353
- unc-58 (Potassium channel domain-containing protein;Uncoordinated protein 58): WBPaper00004644
- unc-63 (Acetylcholine receptor subunit alpha-type unc-63): WBPaper00027611
- unc-80 (Protein unc-80): partial, WBPaper00064001
- zyg-8 (Serine/threonine-protein kinase zyg-8): WBPaper00041513

Genes expressed here: WBPaper00031532 (4):
- blos-1 (Biogenesis of lysosome-related organelles complex 1 subunit 1)
- calu-2 (EF-hand domain-containing protein)
- F32D8.15 (Anti-sigma factor)
- madf-10 (MADF domain-containing protein)

Genes expressed here: WBPaper00042184 (22):
- daf-28 (uncharacterized protein)
- ins-1 (Insulin-like peptide INSL5)
- ins-10 (INSulin related)
- ins-11 (B-chain-like peptide)
- ins-12 (INSulin related)
- ins-13 (INSulin related)
- ins-14 (INSulin related)
- ins-15 (INSulin related)
- ins-16 (INSulin related)
- ins-17 (Insulin-like peptide 17)
- ins-25 (INSulin related)
- ins-26 (INSulin related)
- ins-28 (INSulin related)
- ins-3 (putative insulin-like peptide beta-type 3)
- ins-35 (INSulin related)
- ins-36 (INSulin related)
- ins-38 (pseudo)
- ins-4 (putative insulin-like peptide beta-type 1)
- ins-5 (Putative insulin-like peptide beta-type 6)
- ins-7 (Insulin-like peptide 7;putative insulin-like peptide beta-type 4)
- ins-8 (INSulin related)
- ins-9 (INSulin related)

Genes expressed here: WBPaper00061878 (6):
- D2007.2 (MSP domain-containing protein;Major sperm protein)
- dmsr-2 (G-protein coupled receptors family 1 profile domain-containing protein)
- drn-1 (GTP-binding protein drn-1)
- ncs-2 (Neuronal calcium sensor 2)
- nep-21 (Neprilysin-2;Neprilysin-21)
- npr-29 (putative G-protein coupled receptor npr-29)
